cAMP biosynthetic process
Aspergillus nidulans FGSC A4, Gene Ontology annotations

The chemical reactions and pathways resulting in the formation of the nucleotide cAMP (cyclic AMP, adenosine 3',5'-cyclophosphate).

Identifier: GO:0006171
Synonyms: 3',5' cAMP biosynthesis; 3',5' cAMP biosynthetic process; 3',5'-cAMP biosynthesis; 3',5'-cAMP biosynthetic process; adenosine 3',5'-cyclophosphate biosynthesis; adenosine 3',5'-cyclophosphate biosynthetic process
Parent terms: is a purine ribonucleotide biosynthetic process; is a cyclic nucleotide biosynthetic process; is a cAMP metabolic process
Aspect: biological process
Evidence codes: IEA electronic annotation

Genes annotated directly (1):
- cyaA: involved in, IEA
